nuclear transcription factor complex
Homo sapiens, Harmonizome dataset COMPARTMENTS Curated Protein Localization Evidence Scores

A protein complex, located in the nucleus, that is capable of associating with DNA by direct binding, or via other DNA-binding proteins or complexes, and regulating transcription. (Gene Ontology, GO_0044798)

Set type: cellular component
Association: protein-cellular component associations by integrating evidence from manual literature curation
Measurement: association by literature curation

Genes (62):
- TAF5 (TATA-box binding protein associated factor 5)
- TAF6 (TATA-box binding protein associated factor 6)
- TAF12 (TATA-box binding protein associated factor 12)
- TAF4 (TATA-box binding protein associated factor 4)
- TAF2 (TATA-box binding protein associated factor 2)
- TAF9 (TATA-box binding protein associated factor 9)
- TAF10 (TATA-box binding protein associated factor 10)
- TAF1B (TATA-box binding protein associated factor, RNA polymerase I subunit B)
- TAF9B (TATA-box binding protein associated factor 9b)
- TAF7 (TATA-box binding protein associated factor 7)
- TBP (TATA-box binding protein)
- CCNH (cyclin H)
- TBPL1 (TATA-box binding protein like 1)
- ING2 (inhibitor of growth family member 2)
- TRRAP (transformation/transcription domain associated protein)
- KAT2A (lysine acetyltransferase 2A)
- TAF3 (TATA-box binding protein associated factor 3)
- BRF1 (BRF1 general transcription factor IIIB subunit)
- TAF5L (TATA-box binding protein associated factor 5 like)
- CDK7 (cyclin dependent kinase 7)
- GTF2H3 (general transcription factor IIH subunit 3)
- MNAT1 (MNAT1 component of CDK activating kinase)
- NFYC (nuclear transcription factor Y subunit gamma)
- NFYB (nuclear transcription factor Y subunit beta)
- NFYA (nuclear transcription factor Y subunit alpha)
- GTF2H2 (general transcription factor IIH subunit 2)
- GTF2H1 (general transcription factor IIH subunit 1)
- GTF2H4 (general transcription factor IIH subunit 4)
- TAF11 (TATA-box binding protein associated factor 11)
- SNAPC4 (small nuclear RNA activating complex polypeptide 4)
- ERCC2 (ERCC excision repair 2, TFIIH core complex helicase subunit)
- TAF8 (TATA-box binding protein associated factor 8)
- TADA3 (transcriptional adaptor 3)
- MMS19 (MMS19 cytosolic iron-sulfur assembly component)
- SUPT3H (SPT3 homolog, SAGA and STAGA complex component)
- TAF13 (TATA-box binding protein associated factor 13)
- ERCC3 (ERCC excision repair 3, TFIIH core complex helicase subunit)
- E2F1 (E2F transcription factor 1)
- GTF3C3 (general transcription factor IIIC subunit 3)
- POLR1G (RNA polymerase I subunit G)
- GTF3C2 (general transcription factor IIIC subunit 2)
- SMAD4 (SMAD family member 4)
- GTF3C6 (general transcription factor IIIC subunit 6)
- GTF3C1 (general transcription factor IIIC subunit 1)
- GTF3C5 (general transcription factor IIIC subunit 5)
- GTF3C4 (general transcription factor IIIC subunit 4)
- RB1 (RB transcriptional corepressor 1)
- SMAD2 (SMAD family member 2)
- GTF2F1 (general transcription factor IIF subunit 1)
- FOXH1 (forkhead box H1)
- GTF2A2 (general transcription factor IIA subunit 2)
- TAF1 (TATA-box binding protein associated factor 1)
- GTF2A1 (general transcription factor IIA subunit 1)
- TAF1L (TATA-box binding protein associated factor 1 like)
- TAF1A (TATA-box binding protein associated factor, RNA polymerase I subunit A)
- TAF4B (TATA-box binding protein associated factor 4b)
- GTF2A1L (general transcription factor IIA subunit 1 like)
- ERCC1 (ERCC excision repair 1, endonuclease non-catalytic subunit)
- ERCC4 (ERCC excision repair 4, endonuclease catalytic subunit)
- TAF7L (TATA-box binding protein associated factor 7 like)
- GTF2F2 (general transcription factor IIF subunit 2)
- GTF2E2 (general transcription factor IIE subunit 2)
